5'-deoxyribose-5-phosphate lyase activity
Saccharomyces cerevisiae S288C, Gene Ontology annotations

Catalysis of the reaction: a 5'-end 2'-deoxyribose-2'-deoxyribonucleotide-DNA = (2E,4S)-4-hydroxypenten-2-al-5-phosphate + a 5'-end 5'-phospho-2'-deoxyribonucleoside-DNA + H+.

Identifier: GO:0051575
Synonyms: 5'-deoxyribose phosphate activity
Parent terms: is a carbon-oxygen lyase activity; is a catalytic activity, acting on DNA
Aspect: molecular function
Evidence codes: IDA direct assay; IMP mutant phenotype

Genes annotated directly (1):
- PAP2 (non-canonical poly(A) polymerase PAP2): enables, IDA PMID:17983848; IMP PMID:17983848
